microRNA set: GO0048839 inner ear development
Species: Homo sapiens
Database: miEAA, miRWalk GO mature

microRNAs (55):
hsa-miR-142-3p hsa-miR-148a-3p hsa-miR-138-5p hsa-miR-185-5p hsa-miR-34c-5p hsa-miR-24-3p hsa-miR-1226-3p hsa-miR-218-5p hsa-miR-215-5p hsa-miR-21-5p hsa-miR-29a-3p hsa-miR-27a-3p hsa-miR-98-5p hsa-miR-429 hsa-miR-22-3p hsa-miR-181a-5p hsa-miR-196a-5p hsa-miR-126-3p hsa-miR-1229-3p hsa-miR-1260b hsa-miR-324-5p hsa-miR-193b-3p hsa-miR-193a-5p hsa-miR-128-3p hsa-miR-190a-5p
hsa-miR-192-5p hsa-miR-145-5p hsa-miR-26b-5p hsa-miR-10a-5p hsa-miR-124-3p hsa-miR-296-5p hsa-miR-122-5p hsa-miR-633 hsa-miR-29c-3p hsa-miR-615-3p hsa-miR-141-3p hsa-miR-760 hsa-miR-221-3p hsa-miR-375-3p hsa-miR-335-5p hsa-miR-744-5p hsa-miR-210-3p hsa-miR-1-3p hsa-miR-522-3p hsa-miR-204-5p hsa-miR-34b-3p hsa-miR-125b-5p hsa-miR-29b-3p hsa-miR-23b-3p hsa-miR-140-5p
hsa-miR-30a-5p hsa-miR-222-3p hsa-miR-34a-5p hsa-miR-324-3p hsa-miR-155-5p
